Organism: Homo sapiens
Source: miEAA, miRTarBase mature

microRNAs (46):
hsa-miR-106a-5p, hsa-miR-106b-5p, hsa-miR-126-5p, hsa-miR-17-5p, hsa-miR-185-3p, hsa-miR-20a-5p, hsa-miR-20b-5p, hsa-miR-302a-3p, hsa-miR-302b-3p, hsa-miR-302c-3p, hsa-miR-302d-3p, hsa-miR-302e, hsa-miR-3609, hsa-miR-372-3p, hsa-miR-373-3p, hsa-miR-3925-3p, hsa-miR-4299, hsa-miR-4456, hsa-miR-4675, hsa-miR-4741, hsa-miR-4743-5p, hsa-miR-4793-3p, hsa-miR-4795-3p, hsa-miR-4796-3p, hsa-miR-508-5p,
hsa-miR-519d-3p, hsa-miR-520a-3p, hsa-miR-520b-3p, hsa-miR-520c-3p, hsa-miR-520d-3p, hsa-miR-520e-3p, hsa-miR-526b-3p, hsa-miR-542-3p, hsa-miR-548ah-5p, hsa-miR-548q, hsa-miR-622, hsa-miR-652-3p, hsa-miR-6789-3p, hsa-miR-6846-5p, hsa-miR-6848-5p, hsa-miR-7703, hsa-miR-7974, hsa-miR-7978, hsa-miR-8074, hsa-miR-93-5p, hsa-miR-942-3p

microRNA set: SERF1B
